# Bartter disease type 1

Organism: Mus musculus
Source: Rat Genome Database disease ontology annotations
Evidence codes: IAGP association of genotype and phenotype; ISO sequence orthology

A Bartter disease that has material basis in homozygous or compound heterozygous mutation in the sodium-potassium-chloride cotransporter-2 gene (SLC12A1) on chromosome 15q21.

Genes annotated directly (1):
- Slc12a1 (solute carrier family 12, member 1): IAGP from MouseDO; ISO from CTD; ISO from OMIM; 1 more

Identifier: DOID:0110142
Synonyms: BARTS1; Bartter syndrome type 1; Bartter syndrome type 1 antenatal; Hyperprostaglandin E syndrome 1; HYPOKALEMIC ALKALOSIS WITH HYPERCALCIURIA 1, ANTENATAL; Hypokalemic alkalosis with hypercalciuria, antenatal
Parent terms: is a Bartter disease
